Organism: Homo sapiens
Source: HGNC gene groups

Members (3):
- PGAP6 (post-GPI attachment to proteins 6)
- TMEM8B (transmembrane protein 8B)
- MYMK (myomaker, myoblast fusion factor)

Gene group: TMEM8 family (TMEM8)
References: PMID:21733186, PMID:27881714.
Identifier: HGNC group 1957
